# Cytosolic threonine-cgt transfer rnas (TRNA-C-THR-CGT)

Organism: Drosophila melanogaster
Source: FlyBase gene groups

Members (3):
- tRNA:Thr-CGT-1-2 (transfer RNA:Threonine-CGT 1-2)
- tRNA:Thr-CGT-1-3 (transfer RNA:Threonine-CGT 1-3)
- tRNA:Thr-CGT-1-1 (transfer RNA:Threonine-CGT 1-1)

Identifier: FBgg0000451
Parent terms: subgroup of Cytosolic threonine transfer rnas (TRNA-C-THR)
